Episodic ataxia
Homo sapiens, Enrichr library Jensen DISEASES

Set type: genes associated with a disease
Resource: http://diseases.jensenlab.org/

Genes (13):
NFIX KCNAB1 KCNAB2 KCNA2 KCNA4 KCNA10 CACNB4 NALCN PNKD KCNA6 SYT14 PRRT2 ATP1A2
